Organism: Rattus norvegicus
Source: Alliance of Genome Resources disease annotations
Evidence codes: IEA electronic annotation

Associated genes (2):
- Alas2 (5'-aminolevulinate synthase 2): marker via orthology, IEA based on ALAS2 (Hsa)
- Hmbs (hydroxymethylbilane synthase): implicated via orthology, IEA based on HMBS (Hsa), Hmbs (Mmu); IEA based on HMBS (Hsa)

Disease: acute intermittent porphyria
An autosomal dominant porphyria that is due to a deficiency of HYDROXYMETHYLBILANE SYNTHASE in the LIVER, the third enzyme in the 8-enzyme biosynthetic pathway of HEME. Clinical features are recurrent and life-threatening neurologic disturbances, ABDOMINAL PAIN, and elevated level of AMINOLEVULINIC ACID and PORPHOBILINOGEN in the urine.
Identifier: DOID:3890
Synonyms: acute intermittent porphyrias; AIP; AIP - acute intermittent porphyria; hydroxymethylbilane synthase deficiency; PBGD deficiencies; PBGD Deficiency
Parent terms: is a acute porphyria; is a Hepatic Porphyrias
